Posterior cell, Skin
Homo sapiens, CellMarker 2.0

Papers: Hair-bearing human skin generated entirely from pluripotent stem cells. Nature 2020 (PMID 32494013)
Tissue: Skin
Condition: normal

Marker genes (3):
- GBX2 (gastrulation brain homeobox 2): experiment (PMID 32494013)
- PAX8 (paired box 8): experiment (PMID 32494013)
- SIX1 (SIX homeobox 1): experiment (PMID 32494013)
